Organism: Mus musculus
Source: MSigDB 2026.2.Mm, Mammalian Phenotype Ontology

Members (12):
- Abcc9 (ATP-binding cassette, sub-family C member 9)
- Adamts19 (ADAM metallopeptidase with thrombospondin type 1 motif 19)
- Cplane1 (ciliogenesis and planar polarity effector 1)
- Ctsl (cathepsin L)
- Egfr (epidermal growth factor receptor)
- Galnt1 (polypeptide N-acetylgalactosaminyltransferase 1)
- Hey2 (hairy/enhancer-of-split related with YRPW motif 2)
- Idua (iduronidase, alpha-L)
- Kcnj8 (potassium inwardly-rectifying channel, subfamily J, member 8)
- Mus81 (MUS81 structure-specific endonuclease subunit)
- Pcnt (pericentrin (kendrin))
- Plce1 (phospholipase C, epsilon 1)

Gene set: MP_AORTIC_VALVE_REGURGITATION
the backward reflux of blood through the aortic valve, due to insufficiency caused by disease, aging or congenital malformation
Exact source: MP:0006047
